Organism: Homo sapiens
Source: miEAA, NPInter mature

microRNAs (4):
hsa-miR-27b-3p hsa-miR-3681-3p hsa-miR-874-3p hsa-miR-338-3p

microRNA set: NONHSAG037629
